Organism: Xenopus tropicalis
Source: Alliance of Genome Resources disease annotations
Evidence codes: IEA electronic annotation

Associated genes (3):
- c1s: implicated via orthology, IEA based on C1S (Hsa)
- cfd: implicated via orthology, IEA based on CFD (Hsa)
- cfb: implicated via orthology, IEA based on CFB (Hsa)

Further genes annotated to more specific terms (27):
svep1l, c3, cfhr5, c8a, LOC108646250, thbd, c5, c6, LOC100497762, cfp, LOC100491968, c6.2, LOC100497914, c7, cfh, LOC100497748, adamts13, LOC100497957, LOC101734099, LOC100492966, cfi, LOC100492134, c2, c9, c8b,
c4a, LOC100497496

Disease: complement deficiency
A primary immunodeficiency disease that is the result in a mutation of a gene encoding one of the thirty complement system proteins, produced predominantly in liver, which function to defend against infection and produce inflammation.
Identifier: DOID:626
Synonyms: complement deficiency disease; hereditary complement deficiency disease; inherited complement deficiency disease; inherited complement deficiency diseases
Parent terms: is a primary immunodeficiency disease
Child terms with annotated genes: complement factor I deficiency (1); complement component 2 deficiency (1); complement component 4A deficiency (1); complement component 4B deficiency (1); complement component 6 deficiency (2); complement component 7 deficiency (1); type I complement component 8 deficiency (1); type II complement component 8 deficiency (1); complement component 9 deficiency (1); atypical hemolytic-uremic syndrome (18); X-linked properdin deficiency (1); complement component 5 deficiency (1); complement component 3 deficiency (8)
